cardiac neural crest cell migration involved in outflow tract morphogenesis
Rattus norvegicus, Gene Ontology annotations

The orderly movement of a neural crest cell from one site to another that will contribute to the morphogenesis of the outflow tract.

Identifier: GO:0003253
Parent terms: is a neural crest cell migration; is a cell migration involved in heart development; part of cardiac neural crest cell development involved in outflow tract morphogenesis
Aspect: biological process
Evidence codes: IEA electronic annotation; ISO sequence orthology

Genes annotated directly (7):
- Edn1 (endothelin 1): involved in, IEA; ISO
- Hand2 (heart and neural crest derivatives expressed 2): acts upstream of or within, ISO
- Twist1 (twist family bHLH transcription factor 1): acts upstream of or within, ISO
- Cdc42 (cell division cycle 42): involved in, ISO
- Folr1 (folate receptor alpha): involved in, IEA; ISO
- Pitx2 (paired-like homeodomain 2): involved in, ISO
- Ednra (endothelin receptor type A): involved in, ISO

Shown not to apply (1):
- Nrp1 (neuropilin 1): involved in, ISO
